Disease: Abnormal conjugate eye movement
Species: Homo sapiens
Database: DisGeNET, all sources
UMLS: C1845274
Class: Finding

Score 0.1 to 0.3 (7):
DAB1, DGUOK, PSEN1, SLC16A2, IRF2BPL, UBA5, NPHP3-ACAD11
